embryonic organ development
Bos taurus, Gene Ontology annotations

Development, taking place during the embryonic phase, of a tissue or tissues that work together to perform a specific function or functions. Development pertains to the process whose specific outcome is the progression of a structure over time, from its formation to the mature structure. Organs are commonly observed as visibly distinct structures, but may also exist as loosely associated clusters of cells that work together to perform a specific function or functions.

Identifier: GO:0048568
Synonyms: embryonic organogenesis
Parent terms: is a animal organ development; part of embryo development
Child terms with annotated genes: embryonic placenta development (12); notochord development (5); embryonic camera-type eye development (12); embryonic heart tube development (29); embryonic hemopoiesis (8); embryonic organ morphogenesis (90); embryonic digestive tract development (10); labyrinthine layer blood vessel development (2); embryonic liver development (1); embryonic brain development (10)
Aspect: biological process
Evidence codes: IBA biological aspect of ancestor; IEA electronic annotation

Genes annotated directly: involved in, IBA (5):
ERCC3, GATA3, PBX1, PBX3, PBX4

Genes annotated directly: involved in, IEA (4):
- HOXB7 (homeobox B7)
- PDGFRB (platelet derived growth factor receptor beta)
- PKD2 (polycystin 2, transient receptor potential cation channel)
- UTP25 (UTP25 small subunit processome component)

Further genes annotated to more specific terms (131):
MFAP2, SLC44A4, SIX2, WHRN, PROX1, ID3, HAND1, IGF2, HOXD3, PLXNA4, E2F7, CHRD, TWIST1, MYO6, OSR1, GGNBP2, PKDCC, KDR, SOBP, CHD7, RYR2, EDNRA, THOC5, ID2, GJA1,
NECTIN1, LRIG3, MEF2C, HOXB4, STRA6, PPIL1, FOXL2, TGFB1, E2F8, FGFR2, HOXA1, MESP1, RPL10, TMIE, HOXA3, LRIG1, COL2A1, HES1, DVL2, MEGF8, CCDC40, NECTIN3, TGFB2, GCM1, OTOP1,
ATF4, HOXD9, TPRN, TMED2, MICAL2, RNF112, TFAP2A, NOTCH2, HOXC11, DLL1, SIX3, PPP1R35, FZD5, HOXC9, HIPK2, NEUROD1, HOXA11, TBC1D23, DYNC2I1, ATP6V1B1, PKD1, BMP7, LMO2, KMT2A, PRICKLE1,
PHACTR4, MYO3B, IRX5, NOG, EN1, VANGL2, ENG, NIPBL, EFEMP1, SOX17, CXCL8, EN2, NKX2-6, PRKRA, TIFAB, MFAP5, KIT, TAL1, DSCAML1, BLOC1S2, OSR2, SMO, FOXF2, KCNQ1, FBN2,
EIF4A3, NPHP3, PLS1, EPHB2, SPARC, MTHFD1L, SALL1, FOXF1, PLK4, DVL1, GATA4, TFEB, WNT1, FOXH1, TBX2, SOD1, IHH, HOXD11, CRB2, DNAAF1, TCF21, NOTCH1, PDGFRA, CDC40, EDN1,
COBL, ALDH1A3, CITED2, NEUROG1, TBX20, TH
